myeloid cell development
Homo sapiens, Harmonizome dataset GO Biological Process Annotations 2015

The process whose specific outcome is the progression of a myeloid cell over time, from its formation to the mature structure. (Gene Ontology, GO_0061515)

Link: http://amigo.geneontology.org/amigo/term/GO:0061515
Set type: biological process

Genes (36):
ABI1, ANK1, ANXA2, ARID4A, BCL6, BPGM, DMTN, FLI1, FOXP1, GATA1, ITGAM, JMJD6, KIT, LRRK1, MAEA, MED1, MEIS1, MPIG6B, NBEAL2, NCKAP1L, PAFAH1B1, PIP4K2A, PTPN11, PTPN6, RHAG,
RPS6, SLC11A2, SOX6, SRC, SRF, TAL1, TMOD3, TSPAN2, WASF2, ZFPM1, ZNF385A
